Organism: Homo sapiens
Source: TransmiR v3, literature

Repressed microRNAs (3):
- hsa-mir-146a: PMID 25705792, 18568019
- hsa-mir-221: PMID 18417445
- hsa-mir-222: PMID 18417445

Transcription factor: ZBTB16 (zinc finger and BTB domain containing 16)
